hsa-miR-3065-5p
Homo sapiens, Harmonizome dataset TargetScan Predicted Conserved microRNA Targets

Link: http://www.targetscan.org/cgi-bin/targetscan/vert_70/targetscan.cgi?mirg=hsa-miR-3065-5p
Set type: microRNA
Association: target gene-microRNA associations predicted using conserved miRNA seed sequences
Measurement: association by computational motif search

Genes (711):
ANXA4, GRIA4, RIC3, HNMT, USP14, GSE1, INTS2, LARP7, ZC3HAV1, CDSN, CFAP126, TLE1, ESCO2, JADE1, DCAF10, GET1, IL33R, TRIM58, PIPOX, MGME1, WSB1, KRTAP24-1, EPGN, RTKN2, ATPAF1,
SPATA13, DDC, NMU, NOVA2, CCN2, FAM216B, ZMYM6, ERAP1, TXNDC15, JMJD1C, MEIOC, UBE2K, ITGA1, CPEB4, SRSF7, ARID4B, E2F5, FOXP1, UBE2G1, ZBTB33, PBLD, ACACA, HASPIN, UBE3D, LOC100507462,
CTAGE1, RAPGEF2, CHFR, SPINDOC, HOXB9, AMACR, ZNF609, SLITRK4, MBD2, SLC2A4RG, RBM12B, RHOBTB1, RBM20, SON, TOMM34, COA1, ME1, TEX14, RUMY4, U2AF2, WNK1, SOX14, RUMY2, GAL3ST4, RUMY1,
ZNF800, SH2D2A, SEMA6A, SLC44A5, GCNT1, GPRASP2, ARMCX5-GPRASP2, RHBDL3, TRAPPC8, CPNE4, ARL4A, LRP11, MID1, FKBP6, HNRNPUL2, DHRS7B, LMO7, CEP85L, LRATD2, NUP58, BRWD1, SKP1, ZNF831, RGS20, MEF2D,
PLEKHG7, NUCKS1, ENY2, SH2D4B, LCOR, TOMM70, VPS41, MIER3, PTCHD1, PCLAF, CFAP161, GCLM, NAP1L1, TERF1, GPRASP1, CBL, NR2F2, HUS1B, CAST, SEMA4C, DOP1B, RALGDS, PGGT1B, ADGRL3, DNAH5,
AMIGO2, BCLAF3, SAMD8, SPP1, PHC3, LINC03042, WDR45B, CHRNB1, KDM2B, ST7, TYW3, RAB22A, QTMAN, SYT13, EIF1B, TNPO2, RHEB, ERRFI1, ASH1L, ERO1A, PBX1, PPM1A, LHFPL3, FGF13, SLC12A6,
PLCB2, DNM1L, TSG101, ACSL4, KLF10, CTDSP2, SLC39A8, UHMK1, SLIT1, MIX23, NUDT15, RAPGEF5, RAP1GAP2, RABGAP1, MAPKAPK3, PARM1, UBE2E1, NKX2-1, DACH1, SUMO3, DCC, FLT1, HECA, MAP2, CEP104,
ZMYND11, RAB27B, ADGRB3, NMNAT2, NAMPT, SCAI, SPIN4, SRRM1, HNRNPH3, PTGR2, DLG2, NR4A2, ATXN1L, ELF2, PSD3, TUBB, RNF8, N4BP2L2, KHDRBS3, ANAPC5, NLGN3, SLCO5A1, ZHX2, ELOA, C4orf46,
SP100, DCAF8, ZFHX4, PFDN1, HOXB8, OXR1, HMGB1, SCARB2, WASL, PAFAH1B1, TRAPPC6B, AFTPH, ZFHX3, TPM3, CROT, EI24, DCK, ST8SIA2, NOLC1, FOXL2, AFF2, FCHSD2, CDK17, WAPL, PDE4D,
FOXC1, C9orf40, EGR4, CNTNAP1, SNCA, COPS7A, CACNA1B, ARF4, RTL5, LRP1B, GPD2, NRCAM, CACNA2D2, ZNF746, NHLRC3, R3HDM4, NAPB, AFF4, SEPTIN7, CHN2, PMEPA1, KHDRBS1, U2SURP, TXNDC16, NRP2,
PRKAR2B, DPYS, KDM2A, DIP2C, SLCO4C1, MED12L, ETV5, MEIS1, UPF2, CHD9, RFX7, CREB5, PLXNA2, KDM7A, KAT6A, CREG2, MYT1L, SIX4, ING1, ARK2N, TIMP3, PIP4K2C, MATN4, ZFR, SRSF2,
WSCD2, DELE1, FOXA2, HMGA2, CREBZF, CYCS, CCDC7, SERPINH1, TPD52L3, DENND4B, RBM25, KDM4B, IER5, BCL11B, ASRGL1, NEUROD1, RBMS3, IER5L, ZZZ3, RPGRIP1L, CCDC47, ATP9A, DCAF6, HIVEP3, CCNT2,
PXT1, TCHH, HINT3, KAT6B, PSIP1, SORCS3, SMC5, DLX6, JAZF1, CNR1, TMCO1, MTDH, CIT, DIAPH1, UBE2W, CNNM4, LRTM2, GPR85, VCPIP1, JOSD1, SOX5, TFAP4, USP27X, NAA30, NUFIP2,
FLNB, CUL2, MYB, KCNJ2, FLRT2, MRTFB, P3H4, STRN3, APLF, SIAH1, ZNF217, ABCA13, CPEB2, MECOM, PGRMC2, GNPNAT1, TNRC18, ZNF384, HPS3, FAM174B, ADGRL1, GTPBP2, COL21A1, LRRN1, MTMR7,
PHOX2B, GID8, FAM133B, ZNF704, RPRD1B, TERF2IP, VPS37A, ANKRD13C, SLC4A4, SLC30A4, CAMKK2, PTPN11, NUDT11, FZD5, SLC17A7, RBM26, BORCS7, C1orf52, LTN1, RNPS1, YTHDC2, ZDHHC20, PELO, HOMER1, GNG2,
SPPL3, CTSF, TMEM65, DDX3X, SCGB2A2, EEA1, CECR2, WAC, NPTX1, NCK2, ACSL3, NALF2, ARMCX3, OTUD4, BNC2, PDE7A, C1orf21, CTDNEP1, ARHGAP5, METAP2, TSHR, ALKBH5, GJC1, SOX4, CHCHD1,
PPARGC1B, SURF4, NCS1, SLC9A2, RPRD1A, EIF4E3, RAB39B, ST8SIA1, C1GALT1, RND2, ITPR2, WDR44, CPEB3, POLR2M, DAZL, ZNF654, SLC12A5, YPEL1, CYTH1, SSR3, MSL2, MYBL1, SOX7, TBC1D15, LAPTM4B,
RAB1A, PPP3CA, CAPN7, DPYSL2, UNC5C, AGPAT5, DMRTC2, DHX15, ACTN1, LIN7C, CISD1, SLC2A10, APPBP2, TMCC1, VPS13A, CLRN1, TGFBR3, GLYR1, SPOCK1, RANBP9, SP2, ZBTB46, PEG10, MORF4L2, SAMD4A,
ELAVL4, ANK3, SLC25A17, PCMTD1, SLC30A7, CASK, CDC27, HOXB3, EDA, FOXK2, RAPH1, RAB3IL1, DPF1, KIT, TIMP2, CYBB, ATP2B3, KCTD8, C3orf52, CEP44, MZT1, NFYB, MAP2K4, BMPR2, SP1,
UBQLN4, CDK2, ATG14, PPP6C, KRT17, HOXC8, PLEKHA8, RHOQ, FOXF1, GOSR2, SLC16A2, NSUN4, CALM2, SSR1, HNRNPA0, HYCC2, CLIP2, ADGRG2, HCFC1, PTGFR, SPRYD7, KLF8, TSHZ3, CADM1, RYBP,
MLLT10, CDH2, IREB2, UQCC1, PPP4R3A, ZBTB8A, LMTK2, RALGAPB, SLC39A10, FLRT3, KIF3C, KDM5B, MARCKS, PBX2, STIM2, STRBP, HIPK1, DNAJC3, SLC25A32, DIP2B, MOSPD2, RIF1, SETD1B, LINC02898, JARID2,
TFAP2A, DOK6, ADGRB2, PIK3R1, NEXMIF, SUPT7L, MIER1, ZNF234, ACHE, ARL4C, VANGL1, MEF2A, RREB1, AP1S2, EGR3, KLHL15, ZNF652, CLASP2, REPS2, LINC03122, CTNND1, ZNF148, CDK6, RAB3D, PHF8,
ATP6V1A, CHD7, INTS6, KCNK10, PARP11, MAP10, ZEB1, BAHD1, DNAJC6, MAFB, RNF182, NFIB, BDNF, REPS1, L2HGDH, BEND4, MBNL1, FBXO11, ADAT2, NFIA, FUT9, PUM2, NOL4L, USP46, GPCPD1,
NR4A3, ZBTB40, CMTM6, VAPA, ARID3B, TMEM135, DOCK4, ZBED4, EARS2, MPP7, NEO1, FZD7, TRPM7, MAOA, NAA15, DMRTA2, ZFP91, DZIP1, SLC38A1, CFAP97, PAX6, ZIC1, PGAP1, EIF5A2, WDTC1,
CC2D1B, CELF2, FOXP4, SMG1, CREBL2, PPM1H, GK5, NFIX, NAB1, BHLHE41, FAM117B, GATAD2A, RNF138, TMEM260, PARVA, KPNA4, ZBTB47, IRF6, MAPK1IP1L, PIK3R3, SNRK, GLI3, CCSER2, LIX1, EBF3,
SELENOT, ACVR1C, MCTP2, ZNF398, SEMA3D, PLCL1, XYLT1, ERC1, CDC42BPA, PCDH17, DENND5B, PRRT2, CRIM1, ERBB4, PRTG, SP3, RCHY1, ARHGEF7, ZNF275, TECPR2, SH2D1B, BRWD3, TRIM66, MLLT6, PSME3,
MDFIC, ELAPOR2, ZCCHC14, ATP2B4, IL6ST, ZNF516, LDLRAP1, KCMF1, PTPRT, BCL7A, IGF1R, CEBPG, MCTS1, ENAH, AMOT, HSPA12A, TENT4B, UNC13A, COL19A1, DUSP3, MAP3K2, ELL2, IKZF1, STK17B, SLC7A1,
KIAA0232, HIF1AN, SMURF1, MBNL3, EFCAB14, SMAD4, AARS2, JCAD, PRKAA2, PIP4K2B, PAPPA, TCF4, PPP1R12B, TEX261, HOOK3, MYSM1, NCAM1, RORA, UBN2, KPNA1, PAIP2B, LNPK, ZC3H12B, FBXO28, ZNF805,
MBP, STK24, RBFOX2, MYO10, PTAR1, NEGR1, C20orf203, QKI, TRPS1, FAXC, MKLN1
